Gene list: Leber hereditary optic neuropathy
Species: Homo sapiens
Database: Enrichr library Rare Diseases GeneRIF Gene Lists
Set type: genes associated with a disease
Resource: https://www.ncbi.nlm.nih.gov/gene/about-generif

Genes (57):
- AIPL1 (AIP like 1 HSP90 co-chaperone)
- CABP4 (calcium binding protein 4)
- CEP290 (centrosomal protein 290)
- CRB1 (crumbs cell polarity complex component 1)
- CRX (cone-rod homeobox)
- CYBA (cytochrome b-245 alpha chain)
- DNM1L (dynamin 1L)
- ELOVL4 (ELOVL fatty acid elongase 4)
- ENO2 (enolase 2)
- EPHX1 (epoxide hydrolase 1)
- FAS (Fas cell surface death receptor)
- GSTM1 (glutathione S-transferase mu 1)
- GSTT1 (glutathione S-transferase theta 1)
- GUCY2D (guanylate cyclase 2D, retinal)
- KRT10 (keratin 10)
- LCA5 (lebercilin LCA5)
- LRAT (lecithin retinol acyltransferase)
- MAPT (microtubule associated protein tau)
- MFRP (membrane frizzled-related protein)
- MT-ATP6 (mitochondrially encoded ATP synthase 6)
- MT-CO3 (mitochondrially encoded cytochrome c oxidase III)
- MT-ND1 (mitochondrially encoded NADH dehydrogenase 1)
- MT-ND3 (mitochondrially encoded NADH dehydrogenase 3)
- MT-ND4 (mitochondrially encoded NADH dehydrogenase 4)
- MT-ND5 (mitochondrially encoded NADH dehydrogenase 5)
- MT-ND6 (mitochondrially encoded NADH dehydrogenase 6)
- MT-TS1 (mitochondrially encoded tRNA serine 1 (UCN))
- MT-TT (mitochondrially encoded tRNA threonine)
- MTHFR (methylenetetrahydrofolate reductase)
- NDUFA1 (NADH:ubiquinone oxidoreductase subunit A1)
- NDUFA13 (NADH:ubiquinone oxidoreductase subunit A13)
- NDUFB11 (NADH:ubiquinone oxidoreductase subunit B11)
- NDUFS1 (NADH:ubiquinone oxidoreductase core subunit S1)
- NDUFS2 (NADH:ubiquinone oxidoreductase core subunit S2)
- NDUFV3 (NADH:ubiquinone oxidoreductase subunit V3)
- NEFH (neurofilament heavy chain)
- NINL (ninein like)
- NOS3 (nitric oxide synthase 3)
- NPHP4 (nephrocystin 4)
- NQO1 (NAD(P)H quinone dehydrogenase 1)
- NR4A2 (nuclear receptor subfamily 4 group A member 2)
- NRL (neural retina leucine zipper)
- NUB1 (negative regulator of ubiquitin like proteins 1)
- NXNL1 (nucleoredoxin like 1)
- OPA1 (OPA1 mitochondrial dynamin like GTPase)
- OPA3 (outer mitochondrial membrane lipid metabolism regulator OPA3)
- OPA4 (optic atrophy 4 (autosomal dominant))
- OPTN (optineurin)
- PARL (presenilin associated rhomboid like)
- RDH12 (retinol dehydrogenase 12)
- RPE65 (retinoid isomerohydrolase RPE65)
- RPGRIP1 (RPGR interacting protein 1)
- SDHA (succinate dehydrogenase complex flavoprotein subunit A)
- SOD2 (superoxide dismutase 2)
- TP53 (tumor protein p53)
- WFS1 (wolframin ER transmembrane glycoprotein)
- YARS2 (tyrosyl-tRNA synthetase 2)
